Organism: Homo sapiens
Source: Enrichr library DGIdb Drug Targets 2024
Set type: protein targets of a drug or compound
Resource: https://dgidb.org/

Genes (46):
- ABCB1 (ATP binding cassette subfamily B member 1)
- ABCB11 (ATP binding cassette subfamily B member 11)
- ABCB4 (ATP binding cassette subfamily B member 4)
- ABCC1 (ATP binding cassette subfamily C member 1 (ABCC1 blood group))
- ABCC2 (ATP binding cassette subfamily C member 2)
- ABCG2 (ATP binding cassette subfamily G member 2 (JR blood group))
- ANPEP (alanyl aminopeptidase, membrane)
- ATIC (5-aminoimidazole-4-carboxamide ribonucleotide formyltransferase/IMP cyclohydrolase)
- ATXN2 (ataxin 2)
- CALM1 (calmodulin 1)
- CAMLG (calcium modulating ligand)
- CTLA4 (cytotoxic T-lymphocyte associated protein 4)
- CYP1A2 (cytochrome P450 family 1 subfamily A member 2)
- CYP2C19 (cytochrome P450 family 2 subfamily C member 19)
- CYP2C9 (cytochrome P450 family 2 subfamily C member 9)
- CYP2D6 (cytochrome P450 family 2 subfamily D member 6 (gene/pseudogene))
- CYP3A4 (cytochrome P450 family 3 subfamily A member 4)
- CYP3A7 (cytochrome P450 family 3 subfamily A member 7)
- DHFR (dihydrofolate reductase)
- FCGR3A (Fc gamma receptor IIIa)
- FCGR3B (Fc gamma receptor IIIb)
- GZMA (granzyme A)
- IMPDH2 (inosine monophosphate dehydrogenase 2)
- ITGAL (integrin subunit alpha L)
- ITGB2 (integrin subunit beta 2)
- JAK1 (Janus kinase 1)
- LEP (leptin)
- MTHFR (methylenetetrahydrofolate reductase)
- MUC16 (mucin 16, cell surface associated)
- NFATC1 (nuclear factor of activated T cells 1)
- NFATC2 (nuclear factor of activated T cells 2)
- NFE2L2 (NFE2 like bZIP transcription factor 2)
- NOD2 (nucleotide binding oligomerization domain containing 2)
- NR1I2 (nuclear receptor subfamily 1 group I member 2)
- PPIA (peptidylprolyl isomerase A)
- PPP3R1 (protein phosphatase 3 regulatory subunit B, alpha)
- PPP3R2 (protein phosphatase 3 regulatory subunit B, beta)
- RPS19 (ribosomal protein S19)
- SLC19A1 (solute carrier family 19 member 1)
- TBXA2R (thromboxane A2 receptor)
- TCF7L2 (transcription factor 7 like 2)
- TNF (tumor necrosis factor)
- TPMT (thiopurine S-methyltransferase)
- UGT1A8 (UDP glucuronosyltransferase family 1 member A8)
- UMOD (uromodulin)
- VCAM1 (vascular cell adhesion molecule 1)

Gene set: CYCLOSPORINE
